methylnaltrexone
Homo sapiens, DrugCentral

Targets (4):
- OPRK1 (opioid receptor kappa 1): pKi 6.65; gpcr
- CYP2D6 (cytochrome P450 family 2 subfamily D member 6 (gene/pseudogene)): pKi 5.1; enzyme
- OPRD1 (opioid receptor delta 1): pKi 6.05; gpcr
- OPRM1 (opioid receptor mu 1): antagonist; mechanism of action; pKi 7.55; gpcr
